Set: Oxidized Low Density Lipoprotein
Species: Homo sapiens
Database: Enrichr library PhenGenI Association 2021
Set type: genes mapped to variants associated with a trait
Resource: https://www.ncbi.nlm.nih.gov/gap/phegeni

Genes (33):
- NRXN3 (neurexin 3)
- RNA5SP87 (RNA, 5S ribosomal pseudogene 87)
- RPLP1 (ribosomal protein lateral stalk subunit P1)
- RPL17P45 (ribosomal protein L17 pseudogene 45)
- GEMIN8P1 (gem nuclear organelle associated protein 8 pseudogene 1)
- RPL21P18 (ribosomal protein L21 pseudogene 18)
- KIF26B (kinesin family member 26B)
- RPL7AP56 (ribosomal protein L7a pseudogene 56)
- RPL36P6 (ribosomal protein L36 pseudogene 6)
- NUDT7 (nudix hydrolase 7)
- MIR4634 (microRNA 4634)
- TENM4 (teneurin transmembrane protein 4)
- CHN2 (chimerin 2)
- IFTAP (intraflagellar transport associated protein)
- PDGFD (platelet derived growth factor D)
- HEATR5A (HEAT repeat containing 5A)
- PPM1H (protein phosphatase, Mg2+/Mn2+ dependent 1H)
- APOL2 (apolipoprotein L2)
- RPL21P5 (ribosomal protein L21 pseudogene 5)
- LDAH (lipid droplet associated hydrolase)
- MIR6074 (microRNA 6074)
- FLJ16171
- FH (fumarate hydratase)
- PEX14 (peroxisomal biogenesis factor 14)
- MIRLET7I (microRNA let-7i)
- LINC00907 (long independently transcribed non-coding RNA 907)
- RNA5SP112 (RNA, 5S ribosomal pseudogene 112)
- KC6 (keratoconus gene 6)
- TDRD15 (tudor domain containing 15)
- NARS1P1 (asparaginyl-tRNA synthetase 1 pseudogene 1)
- RIPOR2 (RHO family interacting cell polarization regulator 2)
- RPL29P8 (ribosomal protein L29 pseudogene 8)
- APOB (apolipoprotein B)
